Organism: Mus musculus
Source: miEAA, miRWalk GO mature

microRNAs (2):
- mmu-miR-9-5p
- mmu-miR-17-5p

microRNA set: GO0030259 lipid glycosylation
